glossopharyngeal nerve morphogenesis
Homo sapiens, Harmonizome dataset GO Biological Process Annotations 2015

The process in which the anatomical structure of the glossopharyngeal nerve is generated and organized. Various sensory and motor branches of the glossopharyngeal nerve supply nerve connections to the pharynx and back of the tongue. The branchial motor component contains motor fibers that innervate muscles that elevate the pharynx and larynx, and the tympanic branch supplies parasympathetic fibers to the otic ganglion. (Gene Ontology, GO_0021615)

Link: http://amigo.geneontology.org/amigo/term/GO:0021615
Set type: biological process

Genes (3):
- HOXA3 (homeobox A3)
- PLXNA4 (plexin A4)
- HOXB3 (homeobox B3)
